Gene list: Arf6 downstream pathway
Species: Homo sapiens
Database: Harmonizome dataset PID Pathways
Link: http://public.ndexbio.org/#/network/1e972087-618a-11e5-8ac5-06603eb7f303
Set type: pathway
Association: protein-pathway associations from curated pathways
Measurement: association by literature curation

Genes (15):
ARF1, ARF6, KALRN, MAPK1, MAPK3, NME1, PIP5K1A, PLAUR, PLD1, PLD2, RAB11A, RAB11FIP3, RAC1, RHOA, TIAM1
